Organism: Homo sapiens
Source: Enrichr library Rummagene transcription factors
Set type: gene sets mined from supplementary tables of open-access papers
Resource: https://rummagene.com/

Genes (72):
- WASHC4 (WASH complex subunit 4)
- SMC6 (structural maintenance of chromosomes 6)
- PBX2 (PBX homeobox 2)
- RSBN1 (round spermatid basic protein 1)
- WDR11 (WD repeat domain 11)
- HERC4 (HECT and RLD domain containing E3 ubiquitin protein ligase 4)
- ZNF512 (zinc finger protein 512)
- CDCA7L (cell division cycle associated 7 like)
- PAN3 (poly(A) specific ribonuclease subunit PAN3)
- CHML (CHM like Rab escort protein)
- FHIP2B (FHF complex subunit HOOK interacting protein 2B)
- HLA-DRB4 (major histocompatibility complex, class II, DR beta 4)
- PCF11 (PCF11 cleavage and polyadenylation factor subunit)
- TLR6 (toll like receptor 6)
- ZNF880 (zinc finger protein 880)
- CD19 (CD19 molecule)
- RSRP1 (arginine and serine rich protein 1)
- FAM111A (FAM111 trypsin like peptidase A)
- KRI1 (KRI1 homolog)
- PCMTD2 (protein-L-isoaspartate (D-aspartate) O-methyltransferase domain containing 2)
- HDAC1 (histone deacetylase 1)
- ITSN2 (intersectin 2)
- NXF1 (nuclear RNA export factor 1)
- HLA-DRB5 (major histocompatibility complex, class II, DR beta 5)
- TAF4 (TATA-box binding protein associated factor 4)
- NUFIP2 (nuclear FMR1 interacting protein 2)
- VAMP4 (vesicle associated membrane protein 4)
- RERE (arginine-glutamic acid dipeptide repeats)
- CEP295 (centrosomal protein 295)
- MARF1 (meiosis regulator and mRNA stability factor 1)
- ZSWIM7 (zinc finger SWIM-type containing 7)
- HGSNAT (heparan-alpha-glucosaminide N-acetyltransferase)
- PAN2 (poly(A) specific ribonuclease subunit PAN2)
- IKBKB (inhibitor of nuclear factor kappa B kinase subunit beta)
- NUP160 (nucleoporin 160)
- USPL1 (ubiquitin specific peptidase like 1)
- NAA25 (N-alpha-acetyltransferase 25, NatB auxiliary subunit)
- SNX1 (sorting nexin 1)
- KCTD7 (potassium channel tetramerization domain containing 7)
- RNF146 (ring finger protein 146)
- HNRNPDL (heterogeneous nuclear ribonucleoprotein D like)
- MSL3 (MSL complex subunit 3)
- PRDM2 (PR/SET domain 2)
- GGA2 (golgi associated, gamma adaptin ear containing, ARF binding protein 2)
- CEP135 (centrosomal protein 135)
- FCHSD2 (FCH and double SH3 domains 2)
- MPHOSPH8 (M-phase phosphoprotein 8)
- MBNL3 (muscleblind like splicing regulator 3)
- RYK (receptor like tyrosine kinase)
- TRMT13 (tRNA methyltransferase 13)
- CBFA2T2 (CBFA2/RUNX1 partner transcriptional co-repressor 2)
- ATG12 (autophagy related 12)
- CLMN (calmin)
- SMAD4 (SMAD family member 4)
- MBTD1 (mbt domain containing 1)
- PLXNA3 (plexin A3)
- ZBTB24 (zinc finger and BTB domain containing 24)
- HLA-DRB3 (major histocompatibility complex, class II, DR beta 3)
- RALGPS2 (Ral GEF with PH domain and SH3 binding motif 2)
- CARMIL2 (capping protein regulator and myosin 1 linker 2)
- ZC3H12D (zinc finger CCCH-type containing 12D)
- TMC8 (transmembrane channel like 8)
- ZBED5 (zinc finger BED-type containing 5)
- SERPINB9 (serpin family B member 9)
- HERC3 (HECT and RLD domain containing E3 ubiquitin protein ligase 3)
- HLA-DRB1 (major histocompatibility complex, class II, DR beta 1)
- ZNF821 (zinc finger protein 821)
- NR2C2 (nuclear receptor subfamily 2 group C member 2)
- TIA1 (TIA1 cytotoxic granule associated RNA binding protein)
- PHKA2 (phosphorylase kinase regulatory subunit alpha 2)
- TRIO (trio Rho guanine nucleotide exchange factor)
- ASB1 (ankyrin repeat and SOCS box containing 1)

Gene list: PMC3728595-srep02327-s1.pdf-1619-SP110 SP110
Study: PMC3728595
